Organism: Mus musculus
Source: miEAA, GO Annotations indirect mature

microRNAs (6):
- mmu-miR-425-5p
- mmu-miR-7b-5p
- mmu-miR-19b-3p
- mmu-miR-340-5p
- mmu-miR-30e-5p
- mmu-miR-190a-5p

microRNA set: development of primary female sexual characteristics (GO:0046545)
